Gene set: ubiquitin protein ligase activity (GO:0061630)
Species: Caenorhabditis elegans
Database: WormEnrichr library GO Molecular Function GeneRIF
Set type: genes linked to the term through PubMed papers that mention both

Genes (56):
- zeel-1 (TIR domain-containing protein)
- unc-40 (Netrin receptor unc-40)
- fem-3 (Sex-determination protein fem-3)
- cep-1 (Transcription factor cep-1)
- cul-2 (Cullin-2)
- cki-1 (Cyclin-dependent kinase inhibitor 1)
- mib-1 (RING-type domain-containing protein)
- glr-1 (Glutamate receptor 1)
- ubc-18 (Ubiquitin-conjugating enzyme E2 ubc-18)
- unc-6 (Netrin unc-6)
- fsn-1 (F-box/SPRY domain-containing protein 1)
- mrg-1 (Mortality factor related protein 1)
- memi-1 (MEiosis-to-MItosis transition associated)
- cdc-25.2 (M-phase inducer phosphatase;M-phase inducer phosphatase cdc-25.2)
- cam-1 (Tyrosine-protein kinase receptor cam-1)
- fem-1 (Sex-determining protein fem-1)
- larp-1 (La-related protein 1)
- mel-26 (Protein maternal effect lethal 26;Protein roadkill)
- cpb-3 (Cytoplasmic polyadenylation element-binding protein 3)
- lin-23 (F-box domain-containing protein;F-box/WD repeat-containing protein lin-23)
- cif-1 (COP9/Signalosome and eIF3 complex-shared subunit 1)
- let-23 (Receptor tyrosine-protein kinase let-23;receptor protein-tyrosine kinase)
- tbx-2 (T-box protein 2)
- uev-1 (Ubiquitin-conjugating enzyme E2 )
- cand-1 (Cullin-associated NEDD8-dissociated protein 1)
- lin-18 (Inactive tyrosine-protein kinase RYK)
- skn-1 (BZIP domain-containing protein;Protein skinhead-1)
- bath-42 (BTB and MATH domain-containing protein 42)
- sel-10 (F-box/WD repeat-containing protein sel-10)
- wwp-1 (E3 ubiquitin-protein ligase wwp-1)
- glp-1 (glp-1/Notch intracellular domain)
- ddb-1 (DNA damage-binding protein 1)
- unc-89 (Muscle M-line assembly protein unc-89)
- cdt-1 (CDT1 Geminin-binding domain-containing protein)
- cdc-48.1 (Transitional endoplasmic reticulum ATPase homolog 1)
- sao-1 (GYF domain-containing protein;Suppressor of aph-1)
- cul-4 (Cullin-4)
- dlk-1 (Mitogen-activated protein kinase kinase kinase dlk-1)
- mei-1 (Meiotic spindle formation protein mei-1)
- wdr-23 (DDB1- and CUL4-associated factor 11 homolog)
- par-6 (Partitioning defective protein 6)
- ubr-5 (E3 ubiquitin-protein ligase UBR5)
- lin-35 (Retinoblastoma-like protein homolog lin-35)
- mom-5 (Protein mom-5)
- tra-1 (Sex-determining transformer protein 1)
- lin-12 (lin-12/Notch intracellular domain)
- hecd-1 (E3 ubiquitin-protein ligase;E3 ubiquitin-protein ligase hecd-1)
- rfp-1 (E3 ubiquitin-protein ligase bre-1)
- madd-2 (E3 ubiquitin-protein ligase TRIM9)
- cdt-2 (WD_REPEATS_REGION domain-containing protein)
- plr-1 (putative E3 ubiquitin-protein ligase plr-1)
- nos-3 (Nanos-type domain-containing protein)
- rpm-1 (E3 ubiquitin-protein ligase rpm-1)
- uba-1 (E1 ubiquitin-activating enzyme)
- ric-3 (Resistance to inhibitors of cholinesterase protein 3)
- gld-1 (Female germline-specific tumor suppressor gld-1)
